Cdx2 (caudal type homeobox 2) (part 5 of 5)
Mus musculus, TFLink, small- and large-scale evidence

Targets, continued:
Smad5, Mpig6b, Cmah, Ndufs8, Gdf9, Hnrnpll, Col4a3, Mon1a, Hes1, Ptpn3, Btrc, Gm26566, Snap25, Espl1, Chadl, Vmn1r1, Atf5, Cdc23, Eya4, Gm15737, Pfkfb2, E2f4, Abcb11, Ly6f, Cers2,
Srcin1, Muc4, Zc3h4, Fam174c, Zbtb42, Gpr108, Camsap3, Fgf20, Snrk, Phxr4, Capn2, Zfp607a, St3gal6, Marchf4, Ash2l, Ubap2l, Eif5a2, Slc35b3, Crtc3, Smg9, Fcmr, Prune1, Glb1l3, Iftap, Tas2r117,
Dab1, Casp3, Syt4, Gpr161, Mpp2, Sstr1, Ttc8, Chst11, Arhgap42, Hyal5, Cad, Krcc1, Basp1, Crtc2, Ppp1r21, Alg1, Rpusd3, Mknk2, Tasp1, Gm8113, Fabp5, Otub2, Setd3, Dnajc12, Mptx1,
Spam1, Flot1, Mex3a, Pak6, Arid4b, Hunk, Thoc6, Gramd1c, Xpa, Gorab, Kcnj6, Tmem147, Ang2, Ttll12, Slc39a8, Trim30c, Prlhr, Dach2, Habp4, Suv39h1, Arl6ip6, Krtap13-23, Ilf3, Pclaf, Ddr2,
Garem1, Foxr2, Adgrl2, Ssc4d, Golga4, Gpc4, Trex1, Zfp942, Haus5, Lrrc56, Or8g20, Kpna3, Chpf, Mzt1, Mtnd6, Hat1, Prr19, Rhoc, Racgap1, Rhcg, Ftsj3, Dusp13, Mtmr4, Lamb3, Efna4,
Serp2, Or12d17, Cbr2, Gng11, Mroh9, Or2f1b, Bmf, Fgf7, Asap1, Ggt6, Or14a256, Ttc1, Scd3, Irak3, Spc24, Neurog1, Hspa4, Gde1, Btn2a2, Mier3, Zmat4, Mcoln2, Ift74, Ocm, Zbtb44,
Hnrnpd, Mfn2, Krt73, Phf11c, Slc29a2, 1700003F12Rik, Cdkn2b, Or5p52, Plgrkt, Tecta, Nr1i2, Spata2l, Mtnr1a, Myl4, Crygd, Snx21, Mrgprb5, Hoxb7, Aars1, Gfod1, Snx25, Il10rb, Tgfbr1, Krt8, Cramp1,
Ldlrad3, Oxld1, Coq8a, Sec61a2, Maged2, Nufip1, Tmem19, Trap1, Tle6, Tut1, Coasy, Htr3a, Amigo3, Serpina3c, Srpra, Sntb2, Lemd1, Ifit3, Or1m1, Kansl3, Tlx3, Tvp23b, Gm44503, Msmo1, Or8b9,
Shld2, Lacc1, Ffar3, Egr1, Lrrc49, Mtfr2, Capn13, Dcaf7, Or4c113, Hspa12a, Vps28, Fstl4, St6gal1, Avl9, Mtr, Rala, Mroh1, Zfp449, Ap1ar, Tmem248, Pla1a, Bud23, Mettl22, Taok2, Abcc12,
Apold1, Tuba8, Pdgfd, Upf2, Prb1a, Virma, Zfp456, F930017D23Rik, Tmtc3, Atp6v0b, Tomm6, Plekhg5, Tm2d1, Slc6a20b, Megf9, Loxl4, Rorc, Mapk14, Slc7a14, Nfe2l2, Serpinb8, Lrrc20, Ttll5, Or5ak20, Fgf11,
Fbln1, E2f2, Adgrl1, Degs1l, Sema6d, Sema6c, Hnrnpu, Wnt9a, Chchd2, Zfp804b, Rassf4, Spata16, Fus, Rasa1, Il18, Trnt1, Myoz3, Cpz, Trdv4, Spryd4, Zfp229, Ppp1r8, Faxc, Or5a3, Grb10,
Tm4sf20, Stard3nl, Pou4f1, Txnl1, Cenpp, Klhl4, Pno1, Zfp385b, Ece1, Trim26, Mapre2, Cenpf, Fmc1, Larp4b, A130057D12Rik, Zfp951, Dennd3, Acsm3, Map3k2, Lifr, Arglu1, Pelo, Ndst3, Cox5b-ps, Tmem237,
Icam1, Rbp2, Abcc3, Pfn2, Zfp606, Egln2, Htr5a, Mical1, Laptm5, Ms4a20, T, Fpgs, Map2k1, Sting1, Tmc1, Prkcq, Bend6, Ahcy, Tlk2, Snx1, Ggct, Mrpl15, Rufy3, Cyp4a14, Dnaja3,
Cdk8, Smarca4, Gm9922, Greb1l, Cox15, Fam114a1, Hs3st5, Igfbp3, Tex12, Tmem53, Synj2bp, Slc6a6, Lyrm1, Dnmt3b, Vars1, Arf5, 2310009B15Rik, Nubp1, Nedd1, Otud5, Slc6a21, Lrp11, Tasor2, Coro2a, Kri1,
Nup214, Pbx3, Sh2d1a, Or51f1e, Pcsk1n, Bysl, Dkc1, Ipo13, Moap1, Mzt2, Rnf216, Dek, Dync1h1, Phldb2, Mdh2, Osbpl6, Tpcn2, Vmn2r45, Dusp4, Kif5c, Wnt3a, Eomes, Nog, Ddb2, Gm28047,
Asap2, Tgfb3, Brd10, Tac2, Pdss1, Selenoi, Spsb4, F8, Kifc5b, Sfrp4, Or2b11, Pik3ap1, Mettl1, Adap2, Fcho1, Wnt2, Timm10, Rps10, Cdk1, Tradd, Zdhhc5, Muc5b, Baiap2, Acox1, Msantd2,
Cers3, Il1r2, Dedd2, Ppip5k2, Asns, Arl6ip5, Rnasel, Bdh1, Scara5, Ivd, Cd86, Med7, Ndufa8, Zbtb14, Gpatch11, Actr1b, Tmco6, Pdcl, Ttll9, Picalm, 5530400C23Rik, Npm1, Ccny, Micu3, Adam22,
Poglut1, Urgcp, Stk32b, Fchsd2, Akirin1, Dync2li1, Pygo1, Kcna1, Adcy2, Dcxr, Nasp, Spin2c, Ccar2, Snhg11, Or8g30, Or4x13, Dnah10, Ufsp2, Rusf1, Dolk, Fgfr2, Galnt14, Xxylt1, Ccdc174, Tomm70a,
Lpar1, Smc2, Adamtsl5, Prkn, Inava, Mta2, Zfp458, 4833439L19Rik, Syn1, Zfp292, Serhl, Tpo, Wdr43, Gpx4, Cyb561d2, Tmem91, Gm3298, Zfp982, 4930408O17Rik, Tnfaip8, Skida1, Meig1, Pigs, Pfkfb1, Cnot12,
Ninj2, Zfp935, Ush2a, Tbc1d4, Ctdsp1, Prpf31, Lhx8, Igkv4-57-1, Nkapd1, Il17rd, Fam171b, Fabp7, Vmn2r-ps158, Adad2, Tcp11l2, Zmynd11, Hoxd1, Foxb1, Akr7a5, Rab3il1, Slc25a23, Zfp280b, Kcnj9, Ghrhr, Pdlim5,
Telo2, Stk33, Synj2, Sinhcaf, Fank1, Erp27, Sin3a, C1qbp, Ccnl1, Tmem106a, Ube2v2, Pde6d, Hoxa3, Chd9, Junb, Dync1li2, B630019K06Rik, Ppcdc, Brpf3, Morf4l1, Stpg2, Cd4, Gm8108, Svs3b, Aen,
Camkk2, Msx1, Or6c75, Amdhd2, Cdx4, Krt36, Tenm3, Entpd3, Nrdc, Myo18b, H2bc27, Mycs, Gnl1, Zfp286, Dyrk2, Slbp, Gm9936, Mtrr, Rad23b, Fut1, Hmgcl, Rbm47, Gm9958, Fermt3, Hpf1,
Samd10, Amd1, Cyp1a1, Mocs1, Lratd1, Glt1d1, Reg3a, Rabl6, Nebl, Adam5, Drg2, Mrgprx2, Exosc8, Gm17374, G6pd2, Traj4, Ccnb3, Gm21972, Zfp141, Dcaf10, Defb34, Vmn1r67, Apobec3, Tmem184b, Slc38a3,
Rnf144b, Gsdme, Lipo4, Lyplal1, Plxnb1, Cacnb3, Oas1c, Fam216a, Dusp10, Dlgap5, Tsku, Atp13a5, Stx12, Tcl1b2, Tas2r139, Cox20, Foxi3, Nat8f1, Pask, Ap5s1, Amacr, Xpnpep2, Ctsf, Psmb5, Gm8237,
Zfp341, Gmeb2, Sav1, Il6, E2f8, Ica1l, Iqch, Usp6nl, Parp14, Col27a1, D630039A03Rik, Rbm8a, Fbxo48, Asic5, Csnk1d, Sprr4, Nos1, C2cd4b, Map3k20, Sec24b, Psen1, Chd1l, Sack1f, Tnfsf4, Ankar,
Cpeb2, Inhca, Igkv6-20, Ints5, Rims4, Gpd1l, Emx2, Thoc1, Or5t15, Psg29, Cdadc1, Tctn1, Pramel25, Kcnt2, E030025P04Rik, Exoc6b, Obox3, Rtkn2, Uvrag, Dhrs13, Fev, Pik3c2a, Txndc17, Spred1, Rnd1,
Rad54b, Aopep, Bahd1, Steap4, Mb, Cacna2d4, Nsd3, Sugt1, Lipo2, Hoxd8, Shb, Pole4, Tysnd1, Ndfip1, Slc5a6, Esco2, Ptpn4, Efna3, Rnaseh1, Bbs2, Atn1, Vmn2r99, Pcgf5, Tbc1d16, Gm9376,
Mdfic, Ccdc125, Fzd10, Zfp536, Ucn, Akap12, Polr1e, Mdfic2, Aldh1a3, Lmbr1l, Ccdc181, 4933428M09Rik, Actr5, Ppfia3, Mobp, Mmgt2, Odf2, Dsg4, Thnsl1, Vmn1r77, Sult2a6, Pgap6, Ireb2, Aspa, Smarcc1,
Sorcs3, Abhd5, Or9s13, Napa, Abhd15, Mrm1, Trim45, Acad9, Astn1, Kir3dl2, Gata5, Selenov, Ccdc186, Poldip2, Serpinb12, Tmem126a, Pde6a, Thyn1, Tlr13, Ube2e2, Tbc1d1, Nxnl2, E2f6, Lrrc8a, Slc35a3,
Tex261, Sppl2b, Chkb, Tmem242, Ereg, Aars2, Gnpda1, Stradb, Or8b43, Morf4l2, Cd209c, Slc2a1, Cxxc4, Klc2, Sval2, Rgs7, Gigyf2, Sox9, Arl5b, Xrn2, Nlk, Ndufb10, Lyg1, Dcun1d2, Tiprl,
U2surp, Fam162a, Klk1b16, Etv3, Gpc1, Atrn, Slc12a8, Cdcp2, Klhl21, Piga, Mmd, Or4a27, Ca9, Cfap97d2, Hspa8, Fbxw9, Chia1, Atf2, Dnmt1, Prss38, Shroom3, Orc3, Agfg2, H2-Oa, Smok3b,
Tmem203, Tram2, Rlf, Or2h2b, Ms4a2, Ascl4, Or13p4, Il31ra, Lims1, Fmnl2, Pcid2, Cdk4, Casc3, Exosc5, Cradd, Ndufs2, Galnt18, Pla2g12a, Zfp663, Mfsd8, Zfp85, Polg2, Abi2, Fam193b, Spmip7,
Rabgap1, Ugt2b35, Tmem132b, Vmn1r69, Tmt1a, Tfip11, Otc, Tpi1, Fem1b, Npc2, Col25a1, Or11h23, Tktl2, Prl2a1, Gm20521, Tapt1, Dhcr7, Xpnpep3, Mcfd2, Otop1, Rnf166, Tspan8, Or13a21, Crxos, Lhx3,
Tcea3, Klhl26, Ercc6, Spink11, Nr0b2, Slc2a5, Or2w1b, Cldn34d, Mep1a, Smarcad1, Ngly1, Arhgef2, Saal1, Fads2, Ran, Sod2, Ldah, Nrbf2, Oaz2, Ccdc120, Nup58, Mov10l1, Pias1, Cox7b, Ypel5,
Kif18b, Serpina3b, Armh4, Mptx2, Rrp7a, Anapc16, P4hb, Ncoa5, Synpr, Pappa, Foxa1, Tmx3, Drgx, Swi5, Rap1gap2, Usp17ld, Kdelr2, Dbr1, Cftr, Scn4b, Gm5464, Parp4, Lrrc8c, Odr4, Dusp7,
Pcolce2, Pate9, Vps16, Atp13a1, Ca10, Ndnf, Atoh1, Dcaf13, Pcdhga6, Arid2, Mtnd4, Or1e22, Anpep, M1ap, Atp5f1c, Ube3a, Paf1, Pxn, Gng7, Epcam, Fut7, Polr2j, Ydjc, Zfp704, Gm2888,
Cilk1, Blmh, Vmn2r76, A4gnt, Fscn2, Armc9, H13, Rad9b, Ivns1abp, Akap17b, Fam50a, Trpm7, Cabp1, Myom3, Fbxw5, Bbs5, Esrp1, Ccser2, Tert, Nmrk2, Slc19a1, Cript, Eny2, Man1c1, Cox17,
Myo9a, Stk4, Tpbg, Cimip5, Fbxo15, Uts2b, Arl6, Tex19.2, Glul, Ankrd34c, Or7a40, Smim11, Cldn1, Trp53i11, Lrch2, Mkrn2os, Commd7, Xlr4b, Lsm2, Foxh1, Sirt4, Nptn, Etfb, Mettl17, Cd14,
Zcwpw1, Nox4, Cinp, Txndc12, Khdrbs3, Gm10718, Gm14151, Prr16, Fam107a, Tbc1d25, Slc35e4, Supt7l, Zfp661, Slc28a3, Spta1, Mcee, Prkacb, Eva1c, Gm9903, Chil3, Slc27a2, Lamtor1, Septin14, Nlrx1, Dkkl1,
Cnih1, Smap2, Orc4, Taf1a, Nfkb1, Sp2, Esf1, Lmbrd2, Sgta, Cpsf2, Scml4, Dppa3, Or2m13, E030030I06Rik, Unc13a, Eif4e2, Adcy1, Ccdc117, Ppih, H2ac21, Med12l, Zp2, Adprs, Mettl25, Tfdp2,
Cep152, Espn, Grb14, Rplp1, Kcne2, Aim2, Dll1, Slc5a1, Asl, Slc9a6, Eya1, Nf2, Hmgn5, Tfpi2, Kifap3, Ramacl, Tfb2m, Fcer2a, Rgs7bp, Ddit4l, Vav3, Zc4h2, Gm14393, Bcl2a1b, Msx2,
Actr3b, Med22, Tmprss2, Or4a74, Rxfp2, Samd3, Krt14, Tex55, Sppl2c, Btg1, Otof, Cox14, Ifna13, Elobl, Asxl3, Zbtb40, Mmd2, Gm15446, Galnt17, Ciao2b, Abcd4, Gm10775, Pak4, Borcs8, Rhoa,
AA986860, Gnptab, Rrp15, Chrna7, Map3k7cl, Srrt, Cadm2, Acvr1, Trip11, Pdp1, Smpd5, Stxbp5, Mndal, Ubac1, Krt40, Rce1, Rnf152, Rpgrip1, Gadl1, Maml1, Nlrp6, Eif4g2, Tfcp2l1, Sf3b3, Rfx4,
Tmeff2, Traj3, Rbm11, Lrch3, Ccin, Or5k3, Atp1a2, Dync1i2, Abhd13, Kif13b, Fcgbpl1, Smok3c, Celf6, Slc30a1, Tsc2, Chchd2l2, Ugt2b5, Smim26, Cabyr, Ntaq1, Dhcr24, Cd80, Arsk, Rnf13, Skp2,
Cntn4, Cep44, Enpp5, Ifnar1, Vmn2r87, Bcl7c, Wdr11, Pex5, Zfp383, Slc38a12, Grhl2, Rtl9, Trpm5, Mrgprf, Trit1, Aadacl4fm5, Bcdin3d, Utp6, Flacc1, Gm15294, Lama2, Kiaa0895, Chodl, Fastkd3, Bpgm,
Spata45, Lhx2, Zfp39, Zfp235, Cox7a2l, Malsu1, Lamtor3, Bmp1, Bst1, Ppp1r13b, Igsf8, Prdm1, Tm9sf2, Smurf1, Rab42, Stard9, Foxn1, Wdr64, Wdfy2, Drosha, Snapc5, Sema3a, Tada1, Lman2l, Mrpl46,
Wbp2, Gabra4, Mro, Cyp2c54, P3h2, Csn1s2a, Rnf26rt, Dus2, Shd, Timd4, Vwf, Or5d46, Atmin, Ypel1, Sp140, Tmem267, Trav16, Tmub2, Gpr158, Gm16485, Irag2, Ifit3b, Wdr83, Akap13, Tspan33,
Commd1b, Sack1h, Vldlr, Mill2, Or4c121, Tfeb, Immt, Lypd10, Dpysl2, Rbp3, Akr1b7, Slc2a8, Npy2r, Klf13, Dram1, Slc5a4b, Cited4, Ppp1ca, Cobll1, Gtf2ird2, Creb3l2, Ryr2, Ddx60, Raph1, Vmn2r77,
Serpinb5, Mgat2, Vmn2r80, Nmrk1, Dmtn, Fbxw4, Rtf1, Cntn1, Fsip2, Dna2, Gchfr, Hoxa7, Treh, Ilrun, Cd55, Catsperg1, Zfp808, Oxa1l, Kcng3, Tekt1, Gpcpd1, Scin, Top2b, Trpc4ap, Gstm6,
Serpinb9c, Lce3b, N4bp2l2, Cpeb3, Phf13, Cox11, Mnat1, Elmod1, Adgrg7, Pax9, Or6c70, Fndc3b, Ceacam20, Ubl4a, Dhx37, Get1, Lipk, Ranbp3l, Mgmt, H2-DMb1, Inpp5k, Zswim4, S1pr5, Tbx2, Niban1,
Trpc3, Cd33, Srl, Nck1, Dnajc9, Bora, Usp18, Isy1, Aoc1, Adgrg1, Plagl2, Mocs2, Ighmbp2, Ssbp2, Fbxo34, Ldb2, Pif1, Cox6c, Bivm, Bud13, Mbnl2, S100a10, Itpripl2, Col6a2, Hexb,
Hadh, Acadvl, Srsf3, Katnip, Wdr20, Mcpt9, Pard6b, Sec24c, Ccl24, Mynn, Cables2, Cyp7a1, Siva1, Myo3b, Slc1a1, Spag4, Echdc3, Adam25, Coq4, Homez, Mgat4c, Epb41l5, Cd200r3, Muc13, Atp8b3,
Cntrob, Klhl3, Cibar1, Adcy9, Lgr6, Adgrf1, Oprl1, Or2ad1, Prxl2b, Khdc4, Clca3b, Mypop, Proca1, Cox5a, Cstad, Ppp1r26, Ints11, Fhip1a, Csrp3, Sez6, Snai2, Nrn1, Prkag2, Pabir1, Dbx1,
H2-T5, Smad6, Mecom, Uba6, Pcdhga11, Gpi1, Ddost, Tsen2, Col7a1, Faf1, Oprk1, Mpv17l2, Hapln3, Smim19, Atg16l2, Twf1, Ap2a1, Gcnt3, Rab21, Srfbp1, Iigp1c, Fndc3c1, Tmsb10, Uba1, Cog1,
Dgkb, Colec12, Ndufaf2, Eif3f, Prg4, Sar1b, Sbf2, Syp, Srebf1, Neu2, Nherf1, Arhgef33, Tfe3, Alkbh3, Pdpn, Ssb, Gm6133, Prpf38b, Or1o2, Nadk, Sos1, Rnf128, Cpt1b, Me3, Alkbh1,
Swt1, Dmgdh, Adipoq, Slc45a4, Plppr1, Gfpt2, Akr1d1, Zfp738, Paox, Sec14l2, Gatm, Yipf5, Pfdn6, Sfmbt2, Ddx27, Vma12, Naa50, Sh3gl2, Gjc1, Rtp4, Smcr8, Lrrc61, Psmd6, Trav8d-1, Rcl1,
Oas1d, Nr4a3, Or1x6, Nt5dc1, Cyb5d1, Trim43c, Ccdc158, Txndc9, Tpbpb, Nfyb, Frs2, Trf, St6gal2, Tmco4, Sgf29, Utp18, Anp32a, Vmn2r73, Dnajc30, Tpt1, Cnppd1, Mrtfa, Emid1, Rpl22l1, Ccn3,
Gm3667, Cyp2c67, Zfp474, Gfer, Shroom4, Ttyh2, Ptger3, Fgb, Acsm5, Ulk3, Igsf23, Aatf, Mak, Sf3a1, Emcn, Fgfr1, Dgkq, Rsph14, A530084C06Rik, Nabp1, Oaz1, Rtn4rl1, Bod1l, G6pc1, Ccr3,
Kifc1, Qpct, Tmem129, Prss12, Cers4, C1rl, Gm20449, Kpnb1, Pxmp4, Clk4, Tmx4, 4930469K13Rik, Tmprss13, Nbn, Smad9, Rpl9, Tex14, Gm28041, Mark1, Ccr1l1, Wdr83os, Or10c1, Akap3, Trim21, Gm5622,
Or52e4, Fmo3, Thumpd2, Cyp4f13, Tnc, Frk, Zfp988, Skint5, Opcml, Tbc1d22a, Aurkb, Tnks2, Inpp1, Fblim1, Emc10, Cavin2, Serp1, Hyal1, Slc38a8, Tbcd, B430305J03Rik, Rcsd1, Fbxo8, Col4a4, Prl7a2,
Slc6a5, Vstm5, Nfib, Ptpn6, Rbm4, Gipc1, Asb1, Msh6, Agpat2, Skint2, Lrrc37a, Bend5, Krtap13-22, Ets1, Cdc16, Tlr6, Dpep3, Cbx8, Cdkn3, Igfl3, Col5a1, Tlcd4, Smc6, Ppp6c, Hexd,
Kif21a, Htr1a, Ahcyl2, Sytl2, Parp3, Ammecr1, Txndc8, Adpgk, Acer2, Mug1, Rngtt, Supt20, Ankrd42, Stim2, Fut4, Rpl13a, Cd99l2, Agtr2, Alg3, Erg28, Tmem87b, Utp23, Abca14, Vrk1, Sema6b,
Cdc50b, Ttll7, Tmem79, Itgax, Dhx36, Nek9, Vstm2l, Csn1s2b, Chrna9, Tpsg1, Tbxa2r, Kif16b, Atp6v1g1, Mtnd2, Spink5, Phf10, Abhd3, Lrrc9, Ttpa, Neurl1b, Ddx41, Skint6, Msi1, Ticam1, Trmt1l,
Proc, Zfp273, Foxk1, Aifm2, Fez1, Srpx2, Tnni2, Igkv1-110, Rasal3, Capsl, Slit2, Fzr1, Gykl1, Emc6, Ier2, H1f5, Sorbs2, Pals2, Apol7b, Sco1, Hist1h2ap, Nlrp9a, Csf3r, Kcnab2, Hcfc1r1,
Hemgn, Sfrp2, Atp2b2, Pigv, Pfkfb3, Rab4a, H60b, Dmc1, Vmn2r2, Tcf24, Ism1, Ubqln4, Ankrd34a, Ighv13-2, Pdlim1, Fuz, Or7c19, Lrrc75a, Cyb5r4, Bmp3, Nr2c2ap, Hs1bp3, Nr5a2, Klf3, Macroh2a1,
Plcb3, Rgs22, Apobr, Ptpro, Tmbim6, Ifi207, Galns, B4gat1, Tmem132d, Nrg4, Zfp758, Dlg5, Lctl, Mterf2, Ppp3cb, Ears2, Slc26a9, Slfn2, Dgcr6, Rbmyf3, Rfx3, Slc9a8, Ggh, Cpsf6, Bbox1,
Ptov1, Pafah1b2, Tmem88, Fchsd1, Limk1, Mfap3l, Hmgn2, Gnb3, Snx5, Poldip3, Brms1, Tut7, Hebp1, Elob, Zfp444, Cdh6, Slc39a2, Rpl36a-ps1, Thy1, Hoxb9, Slc12a6, Syngr2, Ucma, Nuf2, Psma6,
Cct3, Stard13, Cib2, Med4, Pdgfb, Dock8, Insl3, 4930447C04Rik, 9330159F19Rik, Kmo, Meltf, Plpbp, A1cf, Sirt3, Kifbp, Igkv4-86, Ctdnep1, Fgf5, Gm37240, Zfp1000, 1700001K19Rik, AK157302, Sdha, Timd2, Elovl7,
Cfap410, Atp2b1, Tuba1a, Zbtb9, Pds5b, Fam149a, Cenatac, Peds1, Ntn1, Casq2, Llph, Zmpste24, Klhl25, Adrb3, Tafa4, Arl16, Asic2, Zbtb8os, Ampd1, Slc31a2, Dpf1, Smr3a, Dock10, Serpinb1c, Amz1,
Gprc5c, Pemt, Rabgef1, Ddah1, Gm10770, 8030423J24Rik, Foxj2, Ankrd17, Zfp1008, Ccdc141, Rbm42, Slc14a1, Cnbd1, Slc15a4, Snrnp48, Kpna7, Piezo2, Nefm, Fam98c, Asphd2, Tg, Acvr2b, Crot, Impg1, Gm28042,
Tor3a, Tmem87a, Otud6b, 1700003H04Rik, Ang, Dok4, Tnp1, Trappc1, Nell1, Fam81a, Or5b95, Eif4e, Zbtb6, Nudt1, Or1o3, 1700001O22Rik, Ccnt2, Or4c127, Taar1, Psmd8, Cbr1, Pebp1, Lrsam1, Adsl, Hoxc13,
Col4a2, Atp6v1h, Gja1, Pik3r5, Ccdc121, Rnf123, Ltn1, Rnf32, Shpk, Ap5m1, Nup85, Phb1, Acbd7, Pgrmc2, Lpcat4, Capza1, Dkk2, Clspn, Stil, Rab37, Ifi211, Gabrb3, Akr1c18, Vps26a, Zfp866,
Crp, Bcl7a, Stim1, Tas2r123, Uchl5, Gcdh, Or2a25, Tcirg1, 9430015G10Rik, Spry1, Itsn2, Zfp626, Plrg1, Sec22c, Slc13a1, Sptbn2, Stoml2, Topbp1, Sox14, Ugt2a3, Ago1, Strn, Tal2, Casp7, Etv1,
Garnl3, Bin3, Ddx47, Ano4, Bnip2, Zfp473, Ttc7, Hs6st2, Rgs8, Rnf138, Plekhh3, Prtg, Ift57, Osgep, Rab40c, Unc13d, Prkg1, Suclg1, Dcaf4, Xpc, Rrh, Ndufs6, Atr, Mak16, Prpf4b,
Igkv5-39, Adamts18, Eea1, Rasd1, Slc35f4, Slco2b1, Uqcrb, Hoxd3, Tmem183a, Igfbp2, Nkx2-3, Wwc2, Strc, Sfxn1, Rptn, Emc4, Alg5, Fcer1a, Htr1b, Gjb4, Zswim3, Grwd1, Grpr, Zfp629, Med18,
Map2k6, Or8b8, Col6a6, Akap11, Vash2, Iws1, Parp2, Inf2, Thada, Rad51d, Trappc11, Akap8l, Phf8, Fbxo21, Gzmk, Fip1l1, Bsx, Gm10800, Pramel22, Rorb, Trmo, Hint3, Phkb, Mtnd4l, Top2a,
Katnbl1, Rpf2, Asb8, Srms, Aldh7a1, Or4n4b, H2ac8, Cd101, Rpl7a, Zfp637, Cyld, Atp6v1e2, Cstf3, Myorg, Orc6, Rpl9-ps6, Rpl41, Pik3cg, Eno2, Hcfc2, Gm8126, Pank1, Hfe, Eya2, Ccdc6,
Slc10a4, Elk1, Esr1, Prrt3, Ppat, Sgsh, Wee2, Rassf6, Lyst, Cfap77, Sub1, Grin1, Tnfsf14, Osbpl9, Saa3, Mapkbp1, Rnf19a, Cep70, Or7d10, Gmps, Rere, Lrrk1, Map3k12, Gm5468, Chchd4,
Or6b13, Mamstr, Ptprc, Tomm7, Syt2, Stxbp3, Msrb2, Susd1, Cnih3, Ugt8a, Zfp975, Vmn1r29, Ttr, Spag9, Mst1, Apba1, Nudt13, Or7a41, Gm11172, Gm29427, Necab1, Mrps27, Sirpa, Ube2d2a, Mmp25,
Wdr74, Sf3a3, Gm9925, Pspc1, Otud1, Zfp952, Acad8, Ccs, Fam171a2, Sfi1, Slfn4, Uba1y, Zfp810, Ncf1, Gsdmc, Ttll11, Rpl39, Cdc14b, Alyref, Rab20, Id1, 1700056E22Rik, Mga, Chac1, Krtap8-1,
Hspa4l, Galnt5, Mr1, Svep1, H2bc3, Ghr, Syngr1, Cyb5r3, Cpb2, Mapk1, Incenp, Nprl2, Prl6a1, Defb15, Vcan, Clic4, Rrp8, Bcl2l14, Atf7ip2, Caml, Man2a1, Nop9, Hspd1, Zdhhc25, Ifi214,
Zfp410, Pigh, Myo18a, Fcgr1, Gpr146, Josd2, BB014433, Olfml1, Dnal1, Kcnu1, Slc11a2, Pofut2, Ubr5, Fbxw17, Cyp2c69, Sema5a, Gata3, Uba7, Pan2, Cntnap1, Tmem230, Nutf2, Ddx51, Asphd1, Cttn,
Cybc1, Fasl, Eno1, Gm28305, Dppa1, Lrrc31, Ccdc50, Ly6e, Cenpt, Ifitm1, Tdh, Tsnax, Vrk3, Trav13-1, Copz1, Atp8b1, Rnf212, Ostm1, Tep1, Ms4a18, Atp6v1c2, Abhd12b, Ostf1, Endov, Myo5a,
Kyat3, Rdh13, Rbms2, Nphs2, Pkd1l1, Mdk, Otogl, H2-Q1, Kbtbd3, Tspan7, Prkd1, Pter, Neu1, Clptm1l, Gm10509, Fbxw2, Tma7, Cdca7, Ubb, Pkp4, Slc10a4-ps, Dipk1a, Cnot9, Gm10337, Osm,
Hsp90aa1, Pdia5, Pate2, Zfp937, Gm5111, Aldh9a1, Plxna4, Vmn2r79, Cluh, Slc25a29, Prkaca, Dlst, Map9, Trim71, Zfand2b, Oard1, Terf2, Morc3, Plscr1, Ano1, Pgm2, Gypc, Nsrp1, Mapre1, Ints7,
Dazap1, Trim47, Fubp3, Leprotl1, Zfp667, Ptger2, Nup210l, Ccnq, Strbp, Vsx1, Stk10, Phrf1, Yes1, Pih1d1, Fdxr, Snu13, Rwdd4a, Fasn, 1700010I14Rik, Gm11114, Sucla2, Btbd9, Pde4d, Cog5, C1qtnf9,
4930455H04Rik, Unc13b, Ccdc66, Sox21, S100a7l2, Gabrb2, Fgf14, Tmc6, Tbcb, Or14c45, Fam13c, Tmigd1, Sbf1, Lrrc47, Elp5, Osmr, Insig2, Irf6, Gmnn, Adgrv1, Ezh2, Dact3, Suv39h2, Eif4ebp2, Zscan5b,
Yap1, Smpd2, Lrp10, Phc2, Tff2, Mboat1, Cep295, Tmem14c, Cdc42bpb, Tecpr1, Kctd16, Gm20517, Crtc1, Zyg11b, Trappc9, Tmem150c, Retsat, Abcc6, Slco1a5, Hnmt, Adat3, 4933406P04Rik, Slc39a13, Polrmt, Ahctf1,
Lactb, Hnrnpa2b1, Card14, BC061237, Cyp2a22, Zfand1, 1700049E17Rik1, Daw1, Shisa7, Osgin1, Hipk4, Rimkla, Lypd6, Ccl22, Chil6, Rpl11, Tvp23a, Metap1, Lmna, L3mbtl3, Mlst8, Defb1, Slco3a1, Or10ag54, Gba1,
Thrap3, Vmn1r21, Lage3, Cited1, Cyp26b1, Rps27a, Or13a27, Tnfaip8l3, Gnal, Vmn2r93, Or12j5, Or5d37, Gm9758, Or5h18, Zkscan4, Tmem108, Mvb12a, Ppef1, Shisal2b, H2-DMb2, Nol11, Nostrin, Coa7, Myh10, Cep170,
Or6d12, Shprh, Ttc16, Nle1, Ppp1r37, Iqsec3, Baz1b, Mrps2, Taco1, Gnb4, Tbcel, Afg3l1, Tmsb15l, Fbrsl1, Cyb5b, Sacs, Gcnt1, Prxl2a, Sycn, Sult3a1, Itga8, Ccdc148, Eef1e1, Znrf2, Rps5,
Pkdcc, Rhbdl2, Ddx23, Clns1a, Aldh4a1, Igkv5-48, Nmu, Gatad2b, Mtbp, Adam9, Ighv1-47, Tmod3, Rexo2, Tm6sf2, Dusp8, Arpc5, Galk2, Fbxo42, Amt, Slc7a2, Btbd6, Mecp2, Ablim3, Osgin2, Matn3,
Insyn2b, Scp2d1, Mab21l2, Or2a20, Zpbp, Ssmem1, Ccdc192, Samm50, Prol1, Slc12a9, Nfyc, Rab23, Tnfrsf12a, St13, Prdm10, Top3b, Pip4k2b, Fbxo46, Zfp648, Actn3, Nfkbiz, Sec61b, Or11h4, Il1rapl2, Sult6b1,
Prrx1, Dmrtc1c2, Tbcc, Rhod, Cox10, Stox1, Sel1l2, Pex19, Cisd2, Fzd8, Slc68a2, Cox8c, Vwa3a, Cebpz, Rhoj, Rasl11b, Igsf6, Unc5cl, Tmem191, Pwwp2a, Or52n2c, Arhgef10l, Rgs6, Slc9b2, Cimip4,
Il4, Pik3r2, Malt1, Thbs3, Slc67a1, Fads3, Neurl3, Fam184b, Eif2b1, Trim44, Tmem160, Zkscan17, Npc1, Ppm1h, Ap4e1, Pi4ka, Pudp, Slc29a3, Zfp948, Ddx54, Cdc7, Gpr137, Plscr4, Cts8, Prdm6,
Wrn, Dynll1, Igkv4-69, Or2t45, Fsip2l, Skil, Igkv2-137, Rock1, Gja5, Vwc2, Serpinh1, Ankzf1, Mrm2, Or5al5, Anapc13, Angptl8, Cnot3, Acsm2, Capn5, Kif5b, Tada3, Appl1, Sarnp, Castor2, Lonrf2,
Dse, Smurf2, Lrrc24, Or9a2, Tlr4, Dcaf6, Adamts16, Vmn2r95, Tbata, Zrsr2-ps1, Dnah8, Tshz1, Tbx20, Hdhd5, Ugt2b34, Wdr6, Msr1, Clec2m, Arf1, Cep170b, Eapp, Alyreffm10, Cela2a, Gsc, B3gnt5,
Zfp943, Ttc39a, Fam135b, Trps1, Pcsk5, Aqp9, Zbtb3, Prps1, Ccdc92b, Adgrl4, Cdyl, Cebpd, H2ac12, Hsfy2, Actr2, Spmip1, Harbi1, Zfp993, Sema3e, Srm, Tceal8, G3bp2, Pik3cd, Atxn7l3b, Zfp51,
Or4a47, Ksr2, Mllt10, Tcta, Lcor, Nol4l, Stard10, Pald1, Specc1, Cttnbp2nl, Hmgb3, Wdr27, Ctu2, Terb2, Or8g33, Hmx1, Alg13, Chac2, Pex26, Gcsh, Or5b124, Nucks1, U2af1l4, Sppl3, Nudt12,
Sfr1, Pygl, Impa1, Trim30d, Gsta4, Cpvl, Yipf3, Lmf1, Pias3, Ubash3a, Jazf1, Atp5pb, Ncf4, Airim, Or9a7, Adarb2, Far1, Abcf1, Slc35b4, Cep19, Adam3, Spns1, Dmp1, Pkhd1l1, Cfap70,
Dync1i1, Flad1, Ccnjl, Boc, Atf6b, Zfp710, Ccr5, Fen1, Prkch, Ccdc12, Fbxl18, Pkd1, Aarsd1, Sestd1, Raly, Spdl1, Col6a3, Jakmip2, Snx7, Bpi, Ccm2l, Plcd4, Trmt6, Ctbs, Prss30,
Echs1, Rpp30, Rnf43, Sugp1, Dleu7, Abcg4, Ugt2b38, Fkbp4, Nkx3-1, Barx1, Vamp4, Bloc1s1, Pcbd2, Cysltr1, Tmem231, Dlc1, Tsc22d1, Hsd17b11, Ints12, Fzd7, Elapor2, Zfp74, Dop1b, Tex36, Rfxap,
Pcdha1, Fbp1, Scn11a, Cyp2j5, Cngb3, Osbpl7, Pccb, Npvf, Efr3b, Birc2, Fam43a, Uaca, Tns4, Vmn1r225, Nt5c3b, Suds3, Zfp267, Atg2a, Plpp3, Gng4, Foxj1, Cblc, Msrb1, Zfp986, Vhl,
Zfp959, Ankib1, Fam193a, Dnah17, Arhgef6, Slc1a6, Bclaf1, Pa2g4, Ramac, Pou6f2, Slc29a4, Sema5b, Dicer1, Slc25a53, Pecam1, Vamp1, Rbm41, Edn1, Pigg, Lect2, Bmpr2, Gm6337, Iba57, Csnk2a1, Tmem62,
Camk1g, Mef2d, Selenof, Slc35f3, Ctsd, Zc3h10, Cdk2, Or51g2, Rtbdn, Ccdc3, Pag1, Trim30b, Gadd45g, Arhgap35, Tenm4, Zfp281, Or5k1, Spindoc, Plpp6, Kmt2b, Ca7, Ddi2, Pfkfb4, Cdk6, Slc25a35,
Ndufs1, Lman1l, Zmym1, Rps11, Rsrp1, Casp2, Igkv8-30, Rnf31, Ccdc138, Efcab6, Gm10192, Paxx, Ccnd2, Hmgn3, Nhsl1, Cyp3a44, Grb7, Lrriq3, Smad1, Zfp46, Apbb1ip, Tma16, Ccnyl1, Rab25, Raf1,
Pcdh15, V1rd18, Ptrhd1, Cyp2j8, Washc5, Snip1, Shroom2, Polr3c, Tns1, Phka1, Spg7, Mrps18c, Smyd3, Lta4h, Dcaf12, Podxl, Gatd3a, Trip4, Trim58, Arhgap18, Ripply2, Gpr149, Stk32c, Arhgef37, Abcc4,
Paqr5, Tex10, Or2ag12, Ergic1, Spata25, Gpr12, Plcl2, Ap1s1, Tm2d2, Xrcc3, Cep55, Zfp747l1, Zfp956, Rxylt1, Dctn5, Mtfr1l, Dpp4, Hps5, Or5v1, Filip1l, Vmn2r105, Jph2, Gpr50, Rad9a, Dnali1,
Atad2b, Mrps15, Itpkc, Zfp978, Gm11084, Ucp2, Gm57858, Ccdc170, Fbl, Pdk4, Tas2r115, Nudt21, Trat1, Gsdma, Snrpa1, Gcnt2, Vmp1, Slc39a10, Or5w14, Or8j3b, Fosl2, Ralgps2, Rprd2, Csnk1e, Krtap5-1,
Usp22, Egln1, Gm17019, Add2, Taf4, Prss23, Terf2ip, Gm14406, Dlg3, Hes5, Dhx40, Rab12, Arpc1a, Fem1c, Ascc3, Ciao2a, Peak1, Mrps6, Krtap3-2, Cflar, Spata7, Sumo2, Hoxd9, Lbx1, Chchd3,
Magel2, Il19, Xpot, Hddc3, 9130230L23Rik, Sox8, Mutyh, Fau, Calcr, Deaf1, Dag1, Sez6l2, Gm14137, Arsa, Cenpk, Lama4, H2az1, Dtx4, Abcg8, Pcdhgc4, Amfr, Wnt8b, Cops9, Id3, Tufm,
Rnf144a, Creb3l1, Satb2, Dennd5a, Lilrb4a, Unc93a2, Igkv6-29, Zbtb37, Nfkbil1, Lin9, Cdc42se1, Six6, Vmn2r117, Atp5pd, Prr13, Wtap, Samhd1, Col23a1, Psap, Sack1g, Hsdl2, Marco, Spata1, Ak7, Sgk3,
Srsf4, Cdc20, Pcdhgc3, Rasal2, Wbp1l, Ppm1e, Zfp263, Ylpm1, Gm26920, Dab2, Or8s8, Greb1, Zkscan8, Fhl1, Gpr183, Mc2r, Zfp719, Kif3a, Lhx5, Marchf10, Jmjd7, 4930438A08Rik, Usp1, Ccdc71l, Fam120a,
Vmn2r40, Or2ag15, Il1rap, Rfxank, Alkbh4, Lrrc66, Ptprs, Dsg2, Pxk, Brox, Gabbr1, Mrpl34, Frmd4a, Pcdhb3, Mbip, Golga5, Stard7, Ccdc33, Ppp2r1a, Sparcl1, Mri1, Rps18, Atpaf1, Spata17, Maff,
Ifit1, Cd8b1, 4930524J08Rik, St3gal5, Klhl18, Gata2, Epop, Nkx2-2, Gm10941, Mtnd5, Rrp36, Abhd18, Afap1l1, Ccdc171, Fbxl19, Zfp979, Ankrd10, Vps50, Slc38a9, Pds5a, Ptgdr, Abl1, Slc16a13, Pax7, Gtf2a1,
Cabcoco1, Hand2, Nme1, St8sia4, Scpep1, Commd2, Tbp, Rhebl1, Nup205, Krtap31-3, Or5an1, Slc25a39, Stkld1, Rbm20, Ccdc122, Herc2, Wdr53, Paip2b, Cdc50c, Ing4, Arhgap21, Bscl2, Il3, Cep68, Rhog,
Ifih1, Gm4847, Slc25a20, Rrn3, Ifi203, Myo1e, Hgsnat, Ptges3l, Enpp4, Scamp2, Defb23, Nckipsd, Fam135a, Prss53, Dao, C2, Spink6, Rcan1, Dner, Rab11a, Fam120c, Dstn, Uncx, Oxtr, Etfdh,
Fam237b, Ppp2ca, Cyp2s1, Nphp4, Cep57, Odad3, Gpr68, Acyp1, Gtf2f2, Wfdc15b, Apba3, Cstdc5, Or8b35, Sstr4, Patl1, Axin1, Bmpr1a, Sdcbp, Gfral, Kctd21, Phospho2, Mon1b, Hgfac, Ggact, Ccl26,
Unc93b1, Epg5, Ferd3l, G6pdx, Cyp4a12b, Pjvk, Rdh1, Dhx29, Sgsm1, Tmx1, Vamp5, Fgf9, Marchf7, Cntn5, Spag17, B3galnt2, Mrpl33, 4930470P17Rik, Cd180, Vmn1r38, Adam33, Zfp1001, Fnbp4, Dcst1, Trub2,
Rell2, Gm11146, Ppp1cb, Cep78, Ly6g6c, Cdh23, Nhs, Msantd3, Trappc6b, Stk31, Hnrnph1, Trim29, Tor1aip1, Nek4, Ceacam3, Atp6v1g3, Arfip1, Myo7a, Cyp51, Ptk2b, Hnf1b, Acte1, Crygn, Cstdc2, Rhot2,
H6pd, Susd3, H2ac15, Ces5a, Aplp1, Maf, Lrp6, Ms4a5, Selp, Aspn, Nup54, Lmod1, Olfr13, Tcf7, Cidec, Slc1a4, Tsc22d3, Tomm34, Prc1, Tex29, Lars1, Cdc42ep4, Ifi27l2b, Lgals8, St8sia6,
Wnt5a, Psmd5, Gm17402, Hacd2, Cnot8, Nsmce3, Tspear, Smarcal1, Hsf2bp, Slc19a3, Cfap299, Scarb1, Plag1, Sp5, Hip1r, Pxdc1, Asxl1, Map1lc3a, Nipa2, Psmc3, Spcs3, Sorcs2, Cped1, Kcnv2, Dmbt1,
Cacna1e, Entpd5, Zfp94, Camk2b, Cd63, Phkg2, Cyp2c38, Cacna1g, Wipi1, Sae1, Trmu, Or52i2, Jph1, Mei4, Oplah, Micos10, Trim66, Prss16, Adgra1, Gm7008, Gpd1, Skint7, Zfp771, Lsm4, Ptprm,
Ins1, H1f2, Fads1, Trav6-1, Med26, Gm38303, Mok, Laptm4a, Map3k21, Cdr2, Nipal1, Prdm13, Toe1, Evx1, Tiam1, Hspe1, Syt1, Crabp1, Palm, Gpam, A730061H03Rik, Hydin, Rnf149, Zfp184, Ip6k1,
Hypk, Smug1, Ccdc39, Calb2, Hirip3, Ric1, Vcf1, Sdf2l1, Vmn2r3, Zbtb7c, Tbca, Or10a3b, Ctf1, Tmem234, Vmn1r84, Lsm14a, Robo2, Grn, Sgcd, Uqcrfs1, Tex15, Zkscan2, Ms4a7, Or10a3n, Mpdz,
Apob, Gm10549, Ankhd1, Taf11, Dcaf8, Ppfibp1, Itga1, Tmem128, Fignl1, Speer1h, Tra2a
